GO term: regulation of stem cell differentiation
Species: Bos taurus
Database: Gene Ontology annotations
Description: Any process that modulates the frequency, rate or extent of stem cell differentiation.
Identifier: GO:2000736
Parent terms: is a regulation of cell differentiation
Regulates: regulates stem cell differentiation
Child terms with annotated genes: regulation of cardioblast differentiation (3); regulation of hematopoietic stem cell differentiation (10); negative regulation of stem cell differentiation (13); positive regulation of stem cell differentiation (11); regulation of mesenchymal stem cell differentiation (4)
Aspect: biological process
Evidence codes: IEA electronic annotation; ISS sequence or structural similarity

Genes annotated directly (2):
- OCIAD1 (OCIA domain containing 1): involved in, IEA; ISS
- SMYD5 (SMYD family member 5): involved in, IEA

Further genes annotated to more specific terms (28):
PTN, EIF2AK2, KAT5, TCF15, SLC4A11, SIRT6, YTHDF2, NR6A1, TMSB4, HOXB4, PUS7, FOXC1, HSPA9, TGFB2, ZFP36L2, JAG1, MTCH2, TRIM6, PRICKLE1, NFE2L2, GSK3B, SOX9, NOTCH1, DHX36, SETD1A,
NUDT21, NELFB, HES1
